# PD071408

Organism: Homo sapiens
Source: Probes & Drugs

Targets (4):
- IMPA1 (inositol monophosphatase 1): biochemical pActivity 6.7
- NFKB1 (nuclear factor kappa B subunit 1): biochemical pActivity 4.6
- CYP1A2 (cytochrome P450 family 1 subfamily A member 2): biochemical pActivity 4.5
- TSHR (thyroid stimulating hormone receptor): biochemical pActivity 4.4
